CHARGE syndrome
Mus musculus, Rat Genome Database disease ontology annotations

A syndrome that is characterized by a pattern of congenital anomalies including choanal atresia and malformations of the heart, inner ear, and retina.

Identifier: DOID:0050834
Synonyms: CHARGE association; CHARGE Association--Coloboma, Heart Anomaly, Choanal Atresia, Retardation, Genital and Ear Anomalies; CHARGE Associations; CHARGE Syndromes; CHD7-RELATED CHARGE SYNDROME; familial CHARGE syndrome
Parent terms: is a syndrome; is a Multiple Abnormalities
Evidence codes: IAGP association of genotype and phenotype; IEP expression pattern; ISO sequence orthology

Genes annotated directly (12):
- Bmp4 (bone morphogenetic protein 4): IEP PMID:22658483
- Chd2 (chromodomain helicase DNA binding protein 2): IAGP from MouseDO
- Chd7 (chromodomain helicase DNA binding protein 7): IAGP from MouseDO; IAGP PMID:16207732; IAGP PMID:24840056; 8 more
- Ep300 (E1A binding protein p300): ISO from ClinVar
- Kdm6a (lysine (K)-specific demethylase 6A): ISO from ClinVar PMID:28492532
- Kmt2d (lysine (K)-specific methyltransferase 2D): ISO from ClinVar
- Nphp4 (nephronophthisis 4 (juvenile) homolog (human)): ISO from ClinVar PMID:25741868
- Puf60 (poly-U binding splicing factor 60): ISO from ClinVar PMID:25741868
- Sema3e (sema domain, immunoglobulin domain (Ig), short basic domain, secreted, (semaphorin) 3E): ISO from ClinVar PMID:15235037
- Tnfrsf1a (tumor necrosis factor receptor superfamily, member 1a): ISO from ClinVar
- Trp53 (transformation related protein 53): IAGP from MouseDO
- Wdr11 (WD repeat domain 11): ISO from ClinVar PMID:25741868
